PMC8390401-12094 2021 2621 MOESM2 ESM.xls-S7-Supplemental Table S7 Genes That Are Commonly Upregulated In Both pY-STAT3 Low Groups V pY-STAT3 High Groups STAT3
Homo sapiens, Enrichr library Rummagene transcription factors

Study: PMC8390401
Set type: gene sets mined from supplementary tables of open-access papers
Resource: https://rummagene.com/

Genes (73):
- AMPH (amphiphysin)
- ANKRD37 (ankyrin repeat domain 37)
- B3GALT1 (beta-1,3-galactosyltransferase 1)
- BHLHE22 (basic helix-loop-helix family member e22)
- CAVIN3 (caveolae associated protein 3)
- CCL20 (C-C motif chemokine ligand 20)
- CCL22 (C-C motif chemokine ligand 22)
- CCR7 (C-C motif chemokine receptor 7)
- CD80 (CD80 molecule)
- CDC42BPA (CDC42 binding protein kinase alpha)
- CDO1 (cysteine dioxygenase type 1)
- CENPW (centromere protein W)
- CFAP210 (cilia and flagella associated protein 210)
- CSF2 (colony stimulating factor 2)
- CSF3 (colony stimulating factor 3)
- DDIT4 (DNA damage inducible transcript 4)
- DKK1 (dickkopf Wnt signaling pathway inhibitor 1)
- DNAAF1 (dynein axonemal assembly factor 1)
- EDN1 (endothelin 1)
- ELOB (elongin B)
- ESRRG (estrogen related receptor gamma)
- FEZ1 (fasciculation and elongation protein zeta 1)
- FREM1 (FRAS1 related extracellular matrix 1)
- GCHFR (GTP cyclohydrolase I feedback regulator)
- HEPACAM2 (HEPACAM family member 2)
- HILPDA (hypoxia inducible lipid droplet associated)
- HMGA2 (high mobility group AT-hook 2)
- HPSE2 (heparanase 2 (inactive))
- IL23A (interleukin 23 subunit alpha)
- IL4I1 (interleukin 4 induced 1)
- IL6 (interleukin 6)
- KCNT2 (potassium sodium-activated channel subfamily T member 2)
- LCA5 (lebercilin LCA5)
- LGALS1 (galectin 1)
- LIN28B (lin-28 RNA binding posttranscriptional regulator B)
- LY6K (lymphocyte antigen 6 family member K)
- LYPD3 (LY6/PLAUR domain containing 3)
- MPIG6B (megakaryocyte and platelet inhibitory receptor G6b)
- MSX1 (msh homeobox 1)
- NDUFA13 (NADH:ubiquinone oxidoreductase subunit A13)
- NDUFA3 (NADH:ubiquinone oxidoreductase subunit A3)
- NDUFA6 (NADH:ubiquinone oxidoreductase subunit A6)
- NKAIN2 (sodium/potassium transporting ATPase interacting 2)
- NUP62CL (nucleoporin 62 C-terminal like)
- OLFM3 (olfactomedin 3)
- OSBPL6 (oxysterol binding protein like 6)
- PAPPA (pappalysin 1)
- PDE10A (phosphodiesterase 10A)
- PDLIM5 (PDZ and LIM domain 5)
- PLAG1 (PLAG1 zinc finger)
- PLOD2 (procollagen-lysine,2-oxoglutarate 5-dioxygenase 2)
- PNMA5 (PNMA family member 5)
- PPP1R17 (protein phosphatase 1 regulatory subunit 17)
- PPP1R27 (protein phosphatase 1 regulatory subunit 27)
- PTGES (prostaglandin E synthase)
- RASIP1 (Ras interacting protein 1)
- RHAG (Rh associated glycoprotein)
- RNF182 (ring finger protein 182)
- SBSPON (somatomedin B and thrombospondin type 1 domain containing)
- SEMA3C (semaphorin 3C)
- SERPINB2 (serpin family B member 2)
- SLC38A4 (solute carrier family 38 member 4)
- SLC9A2 (solute carrier family 9 member A2)
- SOD2 (superoxide dismutase 2)
- ST6GALNAC5 (ST6 N-acetylgalactosaminide alpha-2,6-sialyltransferase 5)
- STARD10 (StAR related lipid transfer domain containing 10)
- TEX15 (testis expressed 15, meiosis and synapsis associated)
- TFPI2 (tissue factor pathway inhibitor 2)
- TNFAIP6 (TNF alpha induced protein 6)
- TNFRSF9 (TNF receptor superfamily member 9)
- TRPC6 (transient receptor potential cation channel subfamily C member 6)
- TRPM8 (transient receptor potential cation channel subfamily M member 8)
- YJEFN3 (YjeF N-terminal domain containing 3)
